Relations of Homo sapiens TMC4 in curated interaction databases, through Pathway Commons

TMC4 interacts with ABCA7 (BioGRID) [PMID 33961781]; ANO5 (BioGRID) [PMID 33961781]; ANO6 (BioGRID) [PMID 33961781]; ATP11C (BioGRID) [PMID 33961781]; CCDC97 (BioGRID) [PMID 33961781]; CLPTM1 (BioGRID) [PMID 33961781]; FLT1 (IntAct) [PMID 23063127]; FOCAD (BioGRID) [PMID 33961781]; FZD2 (BioGRID) [PMID 33961781]; LDLRAD1 (BioGRID) [PMID 33961781]; LINC00839 (BioGRID) [PMID 30631154]; LSM14A (BioGRID) [PMID 33961781]; LYPD3 (BioGRID) [PMID 33961781]; MARCHF6 (BioGRID) [PMID 33961781]; MS4A13 (IntAct/BioGRID) [PMID 32296183]; NDRG3 (BioGRID) [PMID 33961781]; PKD2 (BioGRID) [PMID 33961781]; RBMXL1 (BioGRID) [PMID 33961781]; RHBDD1 (BioGRID) [PMID 33961781]; SEC23IP (BioGRID) [PMID 33961781]; SELENOT (BioGRID) [PMID 33961781]; SLC12A4 (BioGRID) [PMID 33961781]; SLC12A6 (BioGRID) [PMID 33961781]; SLC12A7 (BioGRID) [PMID 33961781]; SLC4A2 (BioGRID) [PMID 33961781].
TMC4 interacts with TBC1D15 (BioGRID) [PMID 33961781]; TMEM179B (BioGRID) [PMID 33961781]; TPCN1 (BioGRID) [PMID 33961781]; TRARG1 (BioGRID) [PMID 32296183]; TSPAN15 (BioGRID) [PMID 33961781].